Organism: Homo sapiens
Source: DisGeNET, all sources
Class: Disease or Syndrome

Score 0.3 or more (2):
LEPR TGFA

Score 0.1 to 0.3 (49):
ACE, NOS3, PDE5A, GRK2, IGF1, PRKCD, TGFB1, MTPN, AKT1, CA9, MTOR, HDAC1, IGF1R, MMP2, MMP9, MYH4, NOS1, NPPA, NRF1, PLAT, PPP3CA, PPP3CB, PRKCA, PTK2, SLC9A1,
UCP2, UCP3, CSRP3, HAND2, MED13, HDAC5, PPARGC1A, BMPR2, LAMB2, MYH7, NONO, NOTCH1, PTPN11, SFTPB, SGCG, TTN, DYSF, COLQ, STAMBP, PIGN, NIPBL, VPS33B, SELENON, VIPAS39

Score below 0.1, mostly text-mined (109):
PPARG, REN, EDN1, HIF1A, MAPK1, PTEN, SLC16A1, VEGFA, HEXIM1, MCAT, MCPH1, SESN2, AGT, AGTR1, ARSA, ATIC, CDKN1A, CRK, MAPK14, CSF3, CYBB, DNMT1, EDNRB, ELN, EPAS1,
EPHB2, ESR2, EZH2, FASN, FOXM1, GDF2, HMOX1, TNC, IFNA1, IFNA13, CCN1, IL4, IL6, CXCL8, IL10, IL13, KCNK3, MT-CO3, NFATC2, NFE2L2, PDK1, PIK3CA, PIK3CB, PIK3CD, PIK3CG,
PPIA, PRKAA1, PRKAA2, PRKAB1, MAPK8, RELN, PSMD11, RYR2, CCL2, CXCL12, PMEL, STIL, SOD2, TEK, TLR4, TRPC1, TRPC4, NSD2, AIMP2, FZD4, RGN, KLF4, GRAP2, KEAP1, AHSA1,
FSTL1, MMRN1, SIRT1, LPAR3, DDAH1, RNF19A, POLDIP2, FGF21, NOX1, NOX4, PRKAG2, GPRC5D, GPRC5C, SUCNR1, LGR6, NOD2, ORAI1, ATOH8, IL33, NLRP3, MRGPRX3, MRGPRX4, GPR151, OXER1, GPRC6A,
MRGPRX1, COPD, MIR199A1, MIR199A2, MIR200B, MIR27B, VN1R17P, GPR166P, MIR424

Disease: Right Ventricular Hypertrophy
UMLS: C0162770
